Organism: Homo sapiens
Source: ChEA3 tissue library, liver
Content: genes co-expressed with the factor in samples of this tissue

Co-expressed genes (300):
GJD2, RAB12, TNIP3, RP11-179A10.2, RP11-628J14.1, SLITRK2, IL5RA, LYPD4, DPP6, BANK1, CCR4, AC006509.7, GP5, PTGES3L, PF4, TNNC2, RP11-1180F24.1, KCNMB1, PTCRA, CMTM5, BEND2, CCDC175, MPIG6B, GLYATL1P1, GP9,
LY6G6F, ALOX12, TMEM40, TREML1, PPBPP2, AP000705.8, F13A1, LIMS1, RP3-370M22.8, CD226, CXCR2P1, ARMC3, GRAP2, ENKUR, CLK3P2, RP11-142C4.5, ELOVL7, ZNF271P, CFAP161, GP1BA, RGS10, DNM3, ACCSL, ACRBP, GP6,
NRGN, SLC60A2P1, SVIP, GNG11, AC007906.1, MARCKSL1P2, PIP4P2, SKAP2, FAM81B, GUCY1B1, SELP, TRAPPC3L, ZNF185, BROX, CAVIN2, PDE6H, RRM2P3, SPX, RP11-550F7.1, E2F6P4, GLYATL1P2, CCL5, GNG8, RGS6, LGALS12,
FRMD3, NT5C3A, PTP4A2P2, TRBV7-5, MAP3K7CL, METTL21EP, ATL1, EFHC2, MED12L, PXT1, AKAP19, STMP1, TNFSF13B, DDX11L1, TUBA8, SH3BGRL, SCGB1C2, TUBB1, SLA2, H2AC6, VN1R110P, RP11-154D6.2, TM6SF1, ITGA2B, RP11-578F21.9,
TLR5, INKA1, CRB1, TMC1, GPR55, NT5C3AP1, CTD-3214H19.16, WHAMMP2, RP11-354K4.1, CPNE5, RARRES2P4, MPL, RP11-142C4.4, CCT6A2P, AC073055.2, DYTN, C12orf76, ANKRD55, AGBL5, TPT1P4, RPL23AP37, TLK1, PRUNE1, TDRD12, FTH1P20,
LMOD3, SH3BGRL2, BPIFB3, PF4V1, TRPC2, DAPP1, MLH3, KIF2A, SLC18A2, SHOX, PIP4K2A, PLAAT1, P2RY12, MAX, PCP2, NAT8B, GP1BB, SCFD2, RP11-420K14.3, RAB37, PLEKHA8P1, RNF212B, MYO3B, RBX1, PRKAR2B,
OR2B6, JSRP1, LY6G5C, HACD4, UBXN11, PRR29, UBTFL11, CCT6A3P, SMIM5, PPBP, PSTPIP2, FKBP1C, TMEM91, CATSPER1, ASS1P1, TRAPPC2, MTURN, TRBV28, HNRNPA1P40, AL356053.1, AP003068.18, TTC33, GLA, TRBV5-4, RSPH14,
TRBV7-4, MMD, LANCL3, RGS18, CYP2F2P, LSMEM1, FAM30C, ARHGAP18, NCBP2L, RD3L, TRBV7-2, OR2L13, DDX11L2, OR2B2, ZFAND1, ESAM, SCGB1C1, CETN4P, GSTA6P, PCDHGA10, SNAP23, DDX11L9, ZNF438, TP53TG3D, OST4,
STON2, DNAH12, WHAMMP3, GGTA1P, LOXHD1, GNAZ, MORC1, MARCHF2, TRAPPC1, CRBN, P2RX1, BTN3A2, PTGS1, GABBR2, ACSBG1, SNN, ZNF365, ITGB3, SRSF6, WFDC3, SEC14L5, PVALB, H1-6, CABP5, CPNE4,
ROPN1L, SLC8A3, LY6G6D, NEXN, M1AP, AP1S2, RP11-113I24.1, ARPC1B, DRC7, DDX11L16, AF146191.1, BEX3, ZNF385D, ME2, RUFY1, RSU1, MEIS1, ARHGEF9, RP11-420K14.2, DGKG, KIF28P, PRTFDC1, DAMA-236L13.19, RAP2B, AQP10,
TBPL1, SLFN14, TMSB15A, MFSD1, SLC6A4, H3C10, CARD19, GLYATL2, FYB1, LGALSL, TREML3P, KCNA3, ZGLP1, FAM30B, DIMT1, MIR1199, PCNP, AC097711.1, RABGAP1L, PGBD4P1, CAPN11, MYZAP, RP11-578C11.2, ZNF280B, DDX11L10,
POC1B, SCLT1, RP1-34B20.4, NIPSNAP3B, DCD, FTH1P7, CHRNA2, LY6G6E, ARHGAP6, GPSM3, CDH20, THEM5, EGF, RSPH9, MBNL1, ZNF333, VEPH1, ARL6IP5, JAM3, GSTM5, TRIM40, H2BC21, TEX9, KIFAP3, TRPC6

Transcription factor: SIX3 (SIX homeobox 3)
